# glycerolipid metabolism

Organism: Homo sapiens
Source: Harmonizome dataset KEGG Pathways
Set type: pathway
Association: protein-pathway associations from curated pathways
Measurement: association by literature curation

The chemical reactions and pathways involving glycerolipids, any lipid with a glycerol backbone. Diacylglycerol and phosphatidate are key lipid intermediates of glycerolipid biosynthesis. (Gene Ontology, GO_0046486)

Genes (55):
ADH1A ADH1B ADH1C ADH4 ADH5 ADH6 ADH7 ADHFE1 AGK AGPAT1 AGPAT2 AGPAT3 AGPAT4 AKR1A1 AKR1B1 ALDH1A3 ALDH1B1 ALDH2 ALDH3A1 ALDH3A2 ALDH7A1 ALDH9A1 CEL DGAT1 DGAT2
DGKA DGKB DGKD DGKE DGKG DGKH DGKI DGKQ DGKZ GK GK2 GLA GLB1 GPAM GPAT4 LCT LIPA LIPC LIPF LIPG LPL MGLL PLPP1 PLPP2 PLPP3
PNLIP PNLIPRP1 PNLIPRP2 PNPLA3 TKFC

Link: http://www.genome.jp/kegg/pathway/hsa/hsa00561.html
